Organism: Candidozyma auris
Source: Gene Ontology annotations
Aspect: cellular component
Evidence codes: IEA electronic annotation

Genes annotated directly: located in, IEA (26):
- B9J08_002051
- B9J08_000907
- B9J08_002675
- B9J08_004568
- B9J08_000412
- B9J08_004791
- B9J08_001675
- B9J08_002569
- B9J08_005411
- B9J08_003814
- B9J08_003855
- B9J08_000488
- B9J08_005515
- B9J08_000499
- B9J08_004166
- B9J08_002875
- B9J08_001236
- B9J08_002197
- B9J08_005145
- MEC3 (Mec3p)
- RAD51 (recombinase RAD51)
- B9J08_001644
- B9J08_004578
- B9J08_002794
- B9J08_005241
- B9J08_003761

GO term: site of double-strand break
A region of a chromosome at which a DNA double-strand break has occurred. DNA damage signaling and repair proteins accumulate at the lesion to respond to the damage and repair the DNA to form a continuous DNA helix.
Identifier: GO:0035861
Synonyms: site of DSB
Parent terms: is a site of DNA damage
